Gene set: PMC7857731-elife-63093-supp5.xlsx-ECMdegs-MITF-X6 Vs EVSkMel28-Unnamed 36 MITF
Species: Homo sapiens
Database: Enrichr library Rummagene transcription factors
Study: PMC7857731
Set type: gene sets mined from supplementary tables of open-access papers
Resource: https://rummagene.com/

Genes (216):
CEACAM7, EPC1, CEACAM5, IER5, SEPTIN9, RAB11B, NBAS, RESF1, KLHL36, IDH3B, WNT4, KIF3A, LARP1, DDX11, CEACAM6, ZDHHC11, DDX11L8, CRNN, ANKRD33B, ARHGAP33, MRC2, LMBRD1, SHISA9, LAMB3, VPS26C,
STX6, APPBP2, PSG4, PTPRG, ILKAP, ADGRB3, CSF1, MAFB, FGD4, DCAF7, GXYLT2, SLC7A5, UBASH3B, TRIB2, CBFA2T2, GSTM2, HCST, PCDH7, IMMP2L, BICD1, TNS3, MAP3K3, KCNQ1, POLD1, BARHL1,
E2F1, CRISPLD2, AMN1, SRSF7, WDR27, PHF20, FBXW5, COTL1, PTPRK, SINHCAF, STRADA, TMTC1, PSG1, ARHGEF26, RLN2, ZDHHC11B, CUEDC1, COL6A3, MITF, FAM120B, PSG8, RUNX3, DDX39B, NR4A1, SYF2,
TANC2, PPP4R2, AHRR, DCAF8, SPAG17, BLM, LRRN3, AHCYL1, PSMC4, UVRAG, COL19A1, GEMIN6, ERN1, KIFC3, CEACAM1, DDX12P, GADD45B, CLINT1, SLC22A5, FYN, LRRFIP1, S100A11, ST6GALNAC1, GRK6, IRF1,
EFHD2, ANKRD27, COL25A1, DYRK1B, FNBP1L, MBOAT1, SMARCD2, ANKRD55, NAP1L4, AMBN, ADD3, ST6GALNAC2, ANKRD28, SLC34A1, NFIA, ACTL10, PSG3, WASHC4, PDLIM4, TMEM106B, SLC67A1, RLN1, BANP, PDCD5, MAGI1,
TSSC4, MAP3K4, APH1B, TMC2, RPS6KA2, NEU1, ZDHHC7, CHD9, SLC22A4, CCDC18, MXRA7, KIF3C, CIDEC, UTP3, PSG6, SGTA, FMNL2, KLHL29, DDX42, KATNB1, RGS9BP, NUP214, SEC14L1, PIAS4, THBS2,
SNRPB, TPPP, DDAH1, APPL2, RHOBTB3, QPCTL, CWH43, LYPLAL1, ATP1A4, DUSP16, IGF2BP2, IRX3, LMAN2, EEF2, GIGYF2, MEIS1, RAMP1, SHROOM1, WDR26, FAM178B, MXD3, SDHA, NDUFA7, CCDC47, SOWAHA,
ALDH4A1, OR11A1, NCAPH, AGTPBP1, MTMR3, PPFIBP1, TMEFF2, SCLY, DIPK1A, EFHD1, PSG9, DAPK3, POU2AF2, DPY19L3, AHCTF1, KIF5B, API5, CASP9, FTO, CNOT3, PROSER3, LRRK2, SASH1, NOPCHAP1, KCNJ13,
DGKI, NOP56, CAPN12, ASCC2, GTF3C4, LRFN3, EID2B, ETFBKMT, PSG7, MEGF8, CCDC171, INCENP, LRMDA, B3GNT2, SETX, EPS8L3
